# ZIC2 (Zic family zinc finger 2)

Organism: Homo sapiens
Source: ChEA3 tissue library, skin
Content: genes co-expressed with the factor in samples of this tissue

Co-expressed genes (300):
ZIC5, JPH4, GAL3ST3, RIMS4, YBX2, MSX2P1, SYT6, ALPL, ZSCAN10, VRTN, OTX2, PODXL, COL26A1, SYT3, PHC1, KIF1A, ENTREP2, PHF21B, GABRB3, CAMKV, RCOR2, JPH3, PROKR1, CENPVL1, RP11-141O19.1,
CCDC92B, CLDN6, SLC7A3, GALNT17, ADD2, CBX2, CNMD, CHST4, UNC5D, PABPC1L2B, PDZD4, TMEFF1, FAM163B, IGLON5, PHC1P1, LRFN2, CACNG5, NKAIN1, ZIC3, UCMA, GRIK5, C19orf84, RBPMS2, USP44, LIN28B,
PLPPR3, RP1-302G2.5, ARID3B, SYNDIG1L, GPC4, C16orf96, EPHA8, FGFR4, CHST8, NMRK2, ZDHHC19, SLC2A3, PRKCG, RP11-554D14.2, TAFA4, LRRN1, SCN4A, LY6L, ATP1A2, ZDHHC22, NLGN4X, LHFPL4, SEPHS1, CRIP3, KIF5C,
CNTNAP2, SNRPN, SLC16A1, KLHDC7A, SALL2, FEZF1, GLDC, CHST13, GRID2, TMEM132B, PDE9A, KIRREL2, PALM3, MSH2, KLHL23, LINGO1, ADCYAP1R1, NUP210, TERF1, IGFBP2, SINHCAF, LAPTM4B, C13orf42, NR6A1, PROM1,
FAM131B, UNC13A, KCNG3, TUNAR, RP11-392E22.3, N4BP3, PDYN, PTPN5, PRR36, SMPDL3B, FGFBP3, CACNA2D2, POLR3G, PSIP1, PRSS50, CELSR3, LIN28A, OGDHL, EIF4E1B, GH2, ANOS1, TMEM82, NIPSNAP1, ANKRD24, APELA,
GABRA5, CRIPTO, CYP2S1, MAGEL2, SALL4, IGF2BP1, BEND4, HCN4, PRSS46P, LPCAT1, AASS, ADCY5, SCAMP5, TRIM71, MCRIP2P1, ENHO, EMX1, HRH3, KCNQ2, HTR1A, CACNG7, PODXL2, EPHA1, HES3, ATP1A3,
BHLHA9, SYT4, ANKRD34B, B3GNT7, ACVR2B, ZFP42, BNIP3P9, PVALB, FIMP1, ECEL1P1, GPC2, CENPVL3, NLGN3, IGF2BP3, MFSD6L, VWDE, TACR3, TMEM178B, ITLN2, CRABP1, KCNH2, LARGE2, FRAS1, HTR2C, KDR,
CRYGEP, LL0XNC01-16G2.1, HTR7, IGSF21, IGSF1, NNAT, UGT3A2, KCNK5, LRRK1, FREM2, VASH2, CECR2, JARID2, PROKR2, CD200, AMBP, NLN, CBS, SULT4A1, PRSS44P, LRRC3B, MSANTD3-TMEFF1, STRBP, SLC29A1, CGN,
LARP7, ADGRL1, UGP2, SCG3, ROR1, DGKK, L1TD1, DAZL, FIGNL2, HMX2, DPEP3, FZD5, CD24, PIPOX, EPHA7, RAB17, GPR19, ADRA2B, UTF1, AKAP1, RND2, RAB3C, SYT1, RNF2P1, MMP25,
RASL11B, KLKB1, TSPAN33, ABCC8, CUZD1, NUDT10, SNAI3, MYCLP1, TNNI3, B3GALT5, RAC3, PRDM14, CALB1, KCTD8, NASP, CCDC177, TRIM24, TUBB2B, RP11-420K14.3, EFNA2, SHD, NFE2L3, SMO, RP11-284L19.1, MEX3A,
DPYSL3, CACNA1I, GHRHR, SYT2, BCL9, DPPA4, KDM1A, GDF3, GPR20, MMP15, FAM220CP, SOX2, SFRP1, DNMT3B, LRIG1, IQGAP2, KIF26A, GET1P1, TBX22, IL17RD, PLA2G3, PURG, ERBB2, RP11-372E1.7, PELP1,
HPCAL4, NXPH2, ASB12, MPP2, PRM1, TEK, TCEAL5, UNG, CENPV, ZNF423, PPM1E, TCF15, FAM236A, AC243734.1, KLRG2, JADE1, AIF1L, WSCD1, LRRC37A12P, RP11-240B13.2, CYP26A1, TET1, SLC8A2, NRXN2, ADCY2
